microRNA set: ARMC2
Species: Homo sapiens
Database: miEAA, miRTarBase mature

microRNAs (2):
- hsa-miR-155-5p
- hsa-miR-335-5p
